Organism: Homo sapiens
Source: Enrichr library DisGeNET
Set type: genes associated with a disease
Resource: https://www.disgenet.org

Genes (20):
PTEN, TIPARP, TCF4, CTNNB1, CDX2, APC, CUX1, CXCR2, STK11, GAST, HMGA1, SEC23B, PLA2G2A, PLA2G10, PARP1, PLA2G7, GNAS, COMP, TCF7L2, BMPR1A

Set: Intestinal Polyposis
